Organism: Homo sapiens
Source: DSigDB
Evidence: PubChem bioassay activity

Targets (4):
- BLM (BLM RecQ like helicase): Potency 31.6228 uM
- EZH2 (enhancer of zeste 2 polycomb repressive complex 2 subunit)
- KAT2A (lysine acetyltransferase 2A): Potency 12.5893 uM
- POLK (DNA polymerase kappa): Potency 29.9349 uM

Compound: GW 4064
